GO term: prospore membrane leading edge
Species: Candida dubliniensis CD36
Database: Gene Ontology annotations
Description: The region of the prospore membrane that extends to surround the spore nucleus; coated with specific proteins that are thought to play a role in prospore membrane organization.
Identifier: GO:0070056
Synonyms: forespore membrane leading edge
Parent terms: is a membrane; part of prospore membrane
Aspect: cellular component
Evidence codes: IEA electronic annotation

Genes annotated directly (1):
- SSO2 (syntaxin): located in, IEA
